Amyloid Neuropathies, Familial
Homo sapiens, DisGeNET, all sources

UMLS: C0206245
Class: Disease or Syndrome

Score 0.3 or more (1):
TTR

Score 0.1 to 0.3 (1):
FAP

Score below 0.1, mostly text-mined (13):
- GSN (gelsolin)
- APP (amyloid beta precursor protein)
- B2M (beta-2-microglobulin)
- APOA1 (apolipoprotein A1)
- CRP (C-reactive protein)
- MMP9 (matrix metallopeptidase 9)
- SERPINA1 (serpin family A member 1)
- PRNP (prion protein (Kanno blood group))
- RBP4 (retinol binding protein 4)
- SAA1 (serum amyloid A1)
- SAA2 (serum amyloid A2)
- ATXN2 (ataxin 2)
- SST (somatostatin)
